Gene list: Regulation of Transferase Activity (GO:0051338)
Species: Homo sapiens
Database: Enrichr library GO Biological Process 2026
Set type: genes annotated to a Gene Ontology biological process
Resource: http://www.geneontology.org/

Genes (23):
- RFC5 (replication factor C subunit 5)
- SPINDOC (spindlin interactor and repressor of chromatin binding)
- NEK7 (NIMA related kinase 7)
- ZFP36 (ZFP36 zinc finger CCCH-type)
- CHTF18 (chromosome transmission fidelity factor 18)
- EIF4A2 (eukaryotic translation initiation factor 4A2)
- CHTF8 (chromosome transmission fidelity factor 8)
- HPF1 (histone PARylation factor 1)
- LDB2 (LIM domain binding 2)
- EMP2 (epithelial membrane protein 2)
- RFC4 (replication factor C subunit 4)
- ANP32A (acidic nuclear phosphoprotein 32 family member A)
- RFC2 (replication factor C subunit 2)
- RPS6KB1 (ribosomal protein S6 kinase B1)
- DSCC1 (DNA replication and sister chromatid cohesion 1)
- SET (SET nuclear proto-oncogene)
- POLG2 (DNA polymerase gamma 2, accessory subunit)
- JMJD8 (jumonji domain containing 8)
- PABPN1 (poly(A) binding protein nuclear 1)
- PPP1R3F (protein phosphatase 1 regulatory subunit 3F)
- RFC3 (replication factor C subunit 3)
- PUM3 (pumilio RNA binding family member 3)
- LDB1 (LIM domain binding 1)
